Organism: Arabidopsis thaliana
Source: Gene Ontology annotations
Aspect: biological process
Evidence codes: IBA biological aspect of ancestor

Genes annotated directly (3):
- GK-1 (guanylate kinase 1): involved in, IBA
- AT3G06200 (P-loop containing nucleoside triphosphate hydrolases superfamily protein): involved in, IBA
- AGK2 (guanylate kinase): involved in, IBA

GO term: GDP biosynthetic process
The chemical reactions and pathways resulting in the formation of GDP, guanosine 5'-diphosphate.
Identifier: GO:0046711
Synonyms: GDP anabolism; GDP biosynthesis; GDP formation; GDP synthesis
Parent terms: is a purine ribonucleotide biosynthetic process; is a purine ribonucleoside diphosphate biosynthetic process; is a GDP metabolic process
